Organism: Mus musculus
Source: Gene Ontology annotations
Aspect: biological process
Evidence codes: IDA direct assay

Genes annotated directly (1):
- Nsg1 (neuron specific gene family member 1): involved in, IDA PMID:16037816

Further genes annotated to more specific terms (3):
- Akap5 (A kinase anchor protein 5)
- Nsg2 (neuron specific gene family member 2)
- Caly (calcyon neuron-specific vesicular protein)

GO term: neurotransmitter receptor cycle
The process during which neurotransmitter receptors, anchored in some region of the synaptic membrane, are recycled via the endosome. This cycle includes release from anchoring, diffusion in the synaptic membrane to an endocytic region, endocytosis, transport to the endosome, recycling in the endosome, transport back the synaptic membrane and subsequent anchoring (trapping).
Identifier: GO:0099627
Parent terms: is a neurotransmitter receptor transport
Child terms with annotated genes: postsynaptic neurotransmitter receptor cycle (4)
